Life stage: 301 min post first-cleavage Ce
Species: Caenorhabditis elegans
Database: WormBase development annotations
Description: The time period encompassing the 301st minute post first cleavage at 20 Centigrade with respect to Sulston's lineage tree.
Identifier: WBls:0000412
Parent terms: is a occurrent; is a C. elegans life stage occurring during enclosing embryo; part of enclosing embryo Ce

Genes expressed at this stage: WBPaper00040986 (72):
- egl-27 (Egg-laying defective protein 27;GATA-type domain-containing protein)
- tps-2 (Alpha,alpha-trehalose-phosphate synthase;Trehalose-6-phosphate phosphatase C-terminal domain-containing protein)
- B0310.2 (C2H2-type domain-containing protein;Putative zinc finger protein B0310.2)
- dsl-1 (Delta-like protein dsl-1)
- pal-1 (Homeobox protein pal-1)
- C25D7.10 (TPT domain-containing protein)
- myrf-2 (Myelin regulatory factor homolog 2, N-terminal)
- elt-1 (GATA-type domain-containing protein;Transcription factor elt-1)
- zip-8 (bZIP transcription factor 8)
- F16B12.6 (DUF7747 domain-containing protein)
- ama-1 (DNA-directed RNA polymerase II subunit RPB1)
- madf-10 (MADF domain-containing protein)
- elt-6 (Transcription factor elt-6)
- ceh-32 (Homeobox protein ceh-32)
- pbrm-1 (Bromo domain-containing protein;HMG box domain-containing protein)
- mir-57 (ncRNA)
- fkh-4 (Forkhead box protein fkh-4)
- saeg-2 (Suppressor of activated egl-4 protein 2)
- lin-32 (Protein lin-32)
- rad-54.L2 (Helicase ARIP4;Helicase ATP-binding domain-containing protein)
- nhr-69 (Nuclear hormone receptor family member nhr-69)
- sma-9 (Transcription factor sma-9)
- ges-1 (Gut esterase 1)
- glp-1 (glp-1/Notch intracellular domain)
- ttx-3 (LIM/homeobox protein ttx-3)
- lin-11 (Protein lin-11)
- nhr-68 (NR LBD domain-containing protein;Nuclear hormone receptor family member nhr-68)
- cdc-5L (Cell division cycle 5-like protein)
- sup-37 (C2H2-type domain-containing protein)
- pgp-3 (Multidrug resistance protein pgp-3)
- dpy-31 (Zinc metalloproteinase dpy-31)
- die-1 (C2H2-type domain-containing protein)
- mab-5 (Homeobox protein mab-5)
- tbx-8 (T-box transcription factor tbx-8)
- R144.3 (C2H2-type domain-containing protein)
- nhr-49 (NR LBD domain-containing protein;Nuclear hormone receptor family member nhr-49)
- T22C8.3 (C2H2-type domain-containing protein)
- lin-39 (Homeobox protein lin-39)
- gadr-1 (pseudo)
- ceh-21 (Homeobox protein ceh-21)
- eor-1 (C2H2-type domain-containing protein;Zinc finger protein)
- tbx-9 (T-box transcription factor tbx-9)
- cep-1 (Transcription factor cep-1)
- nhr-171 (Nuclear receptor domain-containing protein)
- cnd-1 (Neurogenic differentiation factor 1)
- rbm-26 (C3H1-type domain-containing protein;RRM domain-containing protein)
- mnm-2 (Zinc finger protein mnm-2)
- eef-1A.1 (Elongation factor 1-alpha)
- moe-3 (CCCH-type zinc finger protein moe-3)
- nfyb-1 (Nuclear transcription factor Y subunit nfyb-1)
- vab-7 (Homeobox protein vab-7)
- attf-4 (AT hook-containing protein attf-4)
- unc-130 (Forkhead box protein unc-130)
- ceh-6 (Homeobox protein ceh-6)
- lsy-27 (Zinc finger protein lsy-27)
- pha-4 (Defective pharyngeal development protein 4)
- nhr-23 (Nuclear hormone receptor family member nhr-23)
- ceh-16 (Homeobox protein engrailed-like ceh-16)
- pros-1 (Homeobox protein prospero homolog 1)
- C50F7.5 (Basic proline-rich protein)
- dhhc-10 (Palmitoyltransferase)
- nhr-25 (Nuclear hormone receptor family member nhr-25)
- ceh-41 (Homeobox domain-containing protein)
- lin-26 (Transcription factor lin-26)
- tlp-1 (Zinc finger protein tlp-1)
- egl-5 (Homeobox protein egl-5)
- swsn-7 (ARID domain-containing protein;SWI/SNF chromatin remodeling complex subunit swsn-7)
- F21D5.9 (C2H2-type domain-containing protein)
- tbx-11 (Putative T-box protein 11)
- ceh-43 (Homeobox domain-containing protein;Homeobox protein ceh-43)
- sdz-28 (BTB domain-containing protein)
- alr-1 (Homeobox ARX homolog alr-1)
